microRNA set: GO0000902 cell morphogenesis
Species: Homo sapiens
Database: miEAA, miRWalk GO mature

microRNAs (61):
- hsa-let-7a-5p
- hsa-let-7b-5p
- hsa-miR-1-3p
- hsa-miR-10a-5p
- hsa-miR-122-5p
- hsa-miR-124-3p
- hsa-miR-125b-5p
- hsa-miR-127-3p
- hsa-miR-1301-3p
- hsa-miR-130b-3p
- hsa-miR-132-3p
- hsa-miR-140-3p
- hsa-miR-141-3p
- hsa-miR-148b-3p
- hsa-miR-150-5p
- hsa-miR-155-5p
- hsa-miR-16-5p
- hsa-miR-17-5p
- hsa-mir-186
- hsa-miR-186-5p
- hsa-miR-192-5p
- hsa-miR-193b-3p
- hsa-miR-195-5p
- hsa-miR-19b-3p
- hsa-miR-200a-3p
- hsa-miR-205-5p
- hsa-miR-21-5p
- hsa-miR-215-5p
- hsa-miR-218-5p
- hsa-miR-222-3p
- hsa-miR-23b-3p
- hsa-miR-24-3p
- hsa-miR-26a-5p
- hsa-miR-26b-5p
- hsa-miR-27a-3p
- hsa-miR-27b-3p
- hsa-miR-296-3p
- hsa-miR-30a-5p
- hsa-miR-30b-5p
- hsa-miR-30c-5p
- hsa-miR-320a-3p
- hsa-miR-324-3p
- hsa-miR-331-3p
- hsa-miR-335-5p
- hsa-miR-339-5p
- hsa-miR-342-5p
- hsa-miR-34a-5p
- hsa-miR-363-3p
- hsa-miR-373-3p
- hsa-miR-375-3p
- hsa-miR-423-3p
- hsa-miR-499a-5p
- hsa-miR-615-3p
- hsa-miR-652-3p
- hsa-miR-744-5p
- hsa-miR-877-3p
- hsa-miR-9-5p
- hsa-miR-92a-3p
- hsa-miR-93-5p
- hsa-miR-96-5p
- hsa-miR-98-5p
